Relations of Homo sapiens CYP26C1 in MSigDB transcription factor motif sets, through Pathway Commons

CYP26C1 has its expression controlled by TCF3; TEF.